Set: West nile virus
Species: Homo sapiens
Database: Enrichr library Rare Diseases GeneRIF Gene Lists
Set type: genes associated with a disease
Resource: https://www.ncbi.nlm.nih.gov/gene/about-generif

Genes (89):
- RNASEL (ribonuclease L)
- EIF2AK2 (eukaryotic translation initiation factor 2 alpha kinase 2)
- COPS5 (COP9 signalosome subunit 5)
- TRAF3 (TNF receptor associated factor 3)
- IFIH1 (interferon induced with helicase C domain 1)
- STAT2 (signal transducer and activator of transcription 2)
- SET (SET nuclear proto-oncogene)
- STAT1 (signal transducer and activator of transcription 1)
- IFNA1 (interferon alpha 1)
- DYNLT1 (dynein light chain Tctex-type 1)
- RFC1 (replication factor C subunit 1)
- GAS6 (growth arrest specific 6)
- PRKG1 (protein kinase cGMP-dependent 1)
- SCN1A (sodium voltage-gated channel alpha subunit 1)
- OASL (2'-5'-oligoadenylate synthetase like)
- TRG (T cell receptor gamma locus)
- PLA2G2A (phospholipase A2 group IIA)
- RETREG1 (reticulophagy regulator 1)
- SELENOK (selenoprotein K)
- SNX5 (sorting nexin 5)
- AKT1 (AKT serine/threonine kinase 1)
- DDX42 (DEAD-box helicase 42)
- IFNAR1 (interferon alpha and beta receptor subunit 1)
- RIGI (RNA sensor RIG-I)
- RPSA (ribosomal protein SA)
- HLA-A (major histocompatibility complex, class I, A)
- TLR8 (toll like receptor 8)
- MIR122 (microRNA 122)
- NCR2 (natural cytotoxicity triggering receptor 2)
- ARF5 (ARF GTPase 5)
- AXL (AXL receptor tyrosine kinase)
- DDX56 (DEAD-box helicase 56)
- FURIN (furin, paired basic amino acid cleaving enzyme)
- ANPEP (alanyl aminopeptidase, membrane)
- MIF (macrophage migration inhibitory factor)
- IFITM1 (interferon induced transmembrane protein 1)
- IL17A (interleukin 17A)
- ATP2C1 (ATPase secretory pathway Ca2+ transporting 1)
- TRD (T cell receptor delta locus)
- CD209 (CD209 molecule)
- MAVS (mitochondrial antiviral signaling protein)
- HMGB1 (high mobility group box 1)
- PIK3CA (phosphatidylinositol-4,5-bisphosphate 3-kinase catalytic subunit alpha)
- MX1 (MX dynamin like GTPase 1)
- OAS1 (2'-5'-oligoadenylate synthetase 1)
- RSAD2 (radical S-adenosyl methionine domain containing 2)
- IDO1 (indoleamine 2,3-dioxygenase 1)
- STING1 (stimulator of interferon response cGAMP interactor 1)
- SETX (senataxin)
- GRK2 (G protein-coupled receptor kinase 2)
- MDM2 (MDM2 proto-oncogene)
- IKBKE (inhibitor of nuclear factor kappa B kinase subunit epsilon)
- CREB3L1 (cAMP responsive element binding protein 3 like 1)
- DDX3X (DEAD-box helicase 3 X-linked)
- PEPD (peptidase D)
- CD300A (CD300a molecule)
- KPNB1 (karyopherin subunit beta 1)
- IFIT2 (interferon induced protein with tetratricopeptide repeats 2)
- CSNK1E (casein kinase 1 epsilon)
- DDX6 (DEAD-box helicase 6)
- TLR3 (toll like receptor 3)
- UBXN1 (UBX domain protein 1)
- MIR532 (microRNA 532)
- IFITM3 (interferon induced transmembrane protein 3)
- MKRN1 (makorin ring finger protein 1)
- IL1B (interleukin 1 beta)
- HAVCR1 (hepatitis A virus cellular receptor 1)
- CFH (complement factor H)
- CLEC4M (C-type lectin domain family 4 member M)
- SESTD1 (SEC14 and spectrin domain containing 1)
- EXOC1 (exocyst complex component 1)
- HAVCR2 (hepatitis A virus cellular receptor 2)
- CCR5 (C-C motif chemokine receptor 5)
- TAB3 (TGF-beta activated kinase 1 (MAP3K7) binding protein 3)
- ASCC3 (activating signal cointegrator 1 complex subunit 3)
- DDIT3 (DNA damage inducible transcript 3)
- IFITM2 (interferon induced transmembrane protein 2)
- TLR7 (toll like receptor 7)
- ARF4 (ARF GTPase 4)
- OAS3 (2'-5'-oligoadenylate synthetase 3)
- RAB5A (RAB5A, member RAS oncogene family)
- CBLL1 (Cbl proto-oncogene like 1)
- IRF3 (interferon regulatory factor 3)
- C4B (complement C4B (Chido/Rodgers blood group))
- TNF (tumor necrosis factor)
- HNRNPD (heterogeneous nuclear ribonucleoprotein D)
- IFNB1 (interferon beta 1)
- KPNA2 (karyopherin subunit alpha 2)
- CLEC4G (C-type lectin domain family 4 member G)
